OCIAD2 (Homo sapiens): relations recorded in curated interaction databases

OCIAD2 interacts with ACOT9 (BioGRID) [PMID 31536960]; ACTB (BioGRID) [PMID 31536960]; AKAP1 (BioGRID) [PMID 34079125]; APOO (BioGRID) [PMID 32877691]; APP (BioGRID) [PMID 21832049]; ATP5MF (BioGRID) [PMID 31536960]; ATP5MG (BioGRID) [PMID 31536960]; ATP5MK (BioGRID) [PMID 31536960]; C15orf48 (BioGRID) [PMID 31536960]; COA3 (IntAct) [PMID 23260140]; CYB5R1 (BioGRID) [PMID 31536960]; CYB5R3 (BioGRID) [PMID 31536960]; CYP3A43 (IntAct/BioGRID) [PMID 30021884]; DNAH12 (IntAct/BioGRID) [PMID 30021884]; DNAJC30 (BioGRID) [PMID 33957083]; E2F4 (BioGRID) [PMID 35253629]; ECEL1 (IntAct/BioGRID) [PMID 30021884]; ESR2 (BioGRID) [PMID 29509190]; FAM199X (IntAct/BioGRID) [PMID 30021884]; GLP1R (BioGRID) [PMID 28597972]; GNG5 (BioGRID) [PMID 31536960]; GPR45 (BioGRID) [PMID 33961781]; HADHA (BioGRID) [PMID 31536960]; HPF1 (IntAct/BioGRID) [PMID 30021884]; HSPA8 (BioGRID) [PMID 32687490].
OCIAD2 interacts with ICAM1 (BioGRID) [PMID 31536960]; ILF3 (BioGRID) [PMID 22939629]; KCNIP3 (IntAct/BioGRID) [PMID 30021884]; KIF20B (IntAct/BioGRID) [PMID 30021884]; MAPT (IntAct) [PMID 35063084]; MCM2 (BioGRID) [PMID 25963833]; MGST1 (BioGRID) [PMID 31536960]; MGST3 (BioGRID) [PMID 31536960]; MMGT1 (BioGRID) [PMID 22939629]; MYC (BioGRID) [PMID 36424410]; NAAA (BioGRID) [PMID 33961781]; OCIAD1 (BioGRID) [PMID 29743632]; OMA1 (IntAct/BioGRID) [PMID 31617661]; PARL (IntAct/BioGRID) [PMID 31617661]; PLEKHA4 (BioGRID) [PMID 31091453]; RAB11A (BioGRID) [PMID 31536960]; RAB1A (BioGRID) [PMID 31536960]; RAB7A (BioGRID) [PMID 31536960]; RMND1 (BioGRID) [PMID 32877691]; RNF2 (BioGRID) [PMID 24457600]; RPL17 (IntAct/BioGRID) [PMID 30021884]; S100A9 (IntAct) [PMID 28152021]; SCCPDH (BioGRID) [PMID 31536960]; SCIN (IntAct/BioGRID) [PMID 30021884]; SENP5 (IntAct/BioGRID) [PMID 30021884].
OCIAD2 interacts with SFXN1 (BioGRID) [PMID 34079125]; SHFL (IntAct/BioGRID) [PMID 30021884]; SIK3 (IntAct/BioGRID) [PMID 30021884]; SLC25A20 (BioGRID) [PMID 31536960]; SLC25A3 (BioGRID) [PMID 31536960]; SLC25A51 (BioGRID) [PMID 32877691]; STAT3 (BioGRID) [PMID 29743632]; SUPT5H (IntAct/BioGRID) [PMID 30021884]; TAOK1 (IntAct/BioGRID) [PMID 30021884]; TBC1D14 (IntAct/BioGRID) [PMID 30021884]; TOMM40 (BioGRID) [PMID 31536960]; TOMM5 (BioGRID) [PMID 31536960]; TRIM67 (BioGRID) [PMID 36215168]; TRIP12 (IntAct/BioGRID) [PMID 30021884]; TSPAN15 (BioGRID) [PMID 33961781]; VDAC1 (BioGRID) [PMID 31536960]; VDAC2 (BioGRID) [PMID 31536960]; VDAC3 (BioGRID) [PMID 31536960]; ZFYVE1 (BioGRID) [PMID 33499712].